Organism: Saccharomyces cerevisiae S288C
Source: Gene Ontology annotations
Aspect: molecular function
Evidence codes: IDA direct assay; IEA electronic annotation; RCA reviewed computational analysis

Genes annotated directly (1):
- THR1: enables, IDA PMID:2165904; IEA; RCA (part of L-threonine biosynthetic process; occurs in cytosol; has input ATP(4-); has input L-homoserine zwitterion; has output hydron); RCA (part of L-threonine metabolic process; occurs in cytosol; has input ATP(4-); has input L-homoserine zwitterion; has output hydron); 1 more

GO term: homoserine kinase activity
Catalysis of the reaction: L-homoserine + ATP = O-phospho-L-homoserine + ADP + 2 H+.
Identifier: GO:0004413
Parent terms: is a phosphotransferase activity, alcohol group as acceptor; is a amino acid kinase activity
